Set: BMP3
Species: Homo sapiens
Database: Harmonizome dataset Pathway Commons Protein-Protein Interactions
Description: bone morphogenetic protein 3. BMP3 belongs to the transforming growth factor-beta (TGFB) superfamily. Bone morphogenic protein, also known as osteogenin, induces bone formation. [provided by RefSeq, Jul 2008] (NCBI Entrez Gene Database, 651)
Link: http://www.ncbi.nlm.nih.gov/gene/651
Set type: interacting protein
Association: protein-protein associations from low-throughput or high-throughput protein-protein interaction data
Measurement: association by data aggregation

Genes (18):
BAMBI, COL4A1, COL4A2, FKBP1A, HRAS, KDM1A, MAP3K7, MAP3K7CL, NRAS, PRMT6, RRAS, SMAD1, SMAD2, SMAD3, SMAD9, TGFB1, WFIKKN1, WFIKKN2
